Organism: Mus musculus
Source: Alliance of Genome Resources disease annotations
Evidence codes: IEA electronic annotation; TAS traceable author statement

Associated genes (2):
- Opn4 (opsin 4 (melanopsin)): implicated via orthology, IEA based on ninaE (Dme)
- Rho (rhodopsin): implicated, TAS (Tg(Rho)1Wbae) PMID:8516292; TAS (Rho<tm1Phm>) PMID:9020854; TAS (Rho<tm1.1Eye>) PMID:22252712; 6 more | implicated via orthology, IEA based on RHO (Hsa)

Disease: retinitis pigmentosa 4
A retinitis pigmentosa that has material basis in mutation in the RHO gene on chromosome 3q22.
Identifier: DOID:0110372
Synonyms: rhodopsin-related retinitis pigmentosa; RP4
Parent terms: is a autosomal dominant disease; is a autosomal recessive disease; is a retinitis pigmentosa
